Organism: Homo sapiens
Source: MSigDB 2026.2.Hs, GO biological process

Members (144):
- ADD1 (adducin 1)
- ADD2 (adducin 2)
- ADD3 (adducin 3)
- APC (APC regulator of Wnt signaling pathway)
- APC2 (APC regulator of Wnt signaling pathway 2)
- ARAP1 (ArfGAP with RhoGAP domain, ankyrin repeat and PH domain 1)
- ARFGEF1 (ARF guanine nucleotide exchange factor 1)
- ARHGAP28 (Rho GTPase activating protein 28)
- ARHGAP6 (Rho GTPase activating protein 6)
- ARHGEF18 (Rho/Rac guanine nucleotide exchange factor 18)
- ARHGEF2 (Rho/Rac guanine nucleotide exchange factor 2)
- ARHGEF7 (Rho guanine nucleotide exchange factor 7)
- ARPIN (actin related protein 2/3 complex inhibitor)
- ASB2 (ankyrin repeat and SOCS box containing 2)
- ATXN7 (ataxin 7)
- AVIL (advillin)
- BMERB1 (bMERB domain containing 1)
- BRCA1 (BRCA1 DNA repair associated)
- CAMSAP2 (calmodulin regulated spectrin associated protein family member 2)
- CAPG (capping actin protein, gelsolin like)
- CAPZA1 (capping actin protein of muscle Z-line subunit alpha 1)
- CAPZA2 (capping actin protein of muscle Z-line subunit alpha 2)
- CAPZA3 (capping actin protein of muscle Z-line subunit alpha 3)
- CAPZB (capping actin protein of muscle Z-line subunit beta)
- CARMIL1 (capping protein regulator and myosin 1 linker 1)
- CARMIL2 (capping protein regulator and myosin 1 linker 2)
- CAV3 (caveolin 3)
- CCNF (cyclin F)
- CDH5 (cadherin 5)
- CDK5RAP2 (CDK5 regulatory subunit associated protein 2)
- CENATAC (centrosomal AT-AC splicing factor)
- CFL1 (cofilin 1)
- CGNL1 (cingulin like 1)
- CIB1 (calcium and integrin binding 1)
- CKAP2 (cytoskeleton associated protein 2)
- CLASP1 (cytoplasmic linker associated protein 1)
- CLASP2 (cytoplasmic linker associated protein 2)
- CLIP3 (CAP-Gly domain containing linker protein 3)
- CORO1A (coronin 1A)
- CORO1B (coronin 1B)
- CRACD (capping protein inhibiting regulator of actin dynamics)
- CTNNA2 (catenin alpha 2)
- CYRIB (CYFIP related Rac1 interactor B)
- DLC1 (DLC1 Rho GTPase activating protein)
- DNAI3 (dynein axonemal intermediate chain 3)
- DYRK1A (dual specificity tyrosine phosphorylation regulated kinase 1A)
- EML2 (EMAP like 2)
- EPS8 (EGFR pathway substrate 8, signaling adaptor)
- F11R (F11 receptor)
- FGF13 (fibroblast growth factor 13)
- FKBP4 (FKBP prolyl isomerase 4)
- FLII (FLII actin remodeling protein)
- GAS2L1 (growth arrest specific 2 like 1)
- GAS2L2 (growth arrest specific 2 like 2)
- GMFB (glia maturation factor beta)
- GMFG (glia maturation factor gamma)
- GSN (gelsolin)
- HDAC6 (histone deacetylase 6)
- HDGFL3 (HDGF like 3)
- HIP1R (huntingtin interacting protein 1 related)
- INPP5J (inositol polyphosphate-5-phosphatase J)
- INPP5K (inositol polyphosphate-5-phosphatase K)
- IQCJ-SCHIP1 (IQCJ-SCHIP1 readthrough)
- KANK1 (KN motif and ankyrin repeat domains 1)
- KANK2 (KN motif and ankyrin repeat domains 2)
- KANK3 (KN motif and ankyrin repeat domains 3)
- KANK4 (KN motif and ankyrin repeat domains 4)
- KAT2A (lysine acetyltransferase 2A)
- KAT2B (lysine acetyltransferase 2B)
- KATNB1 (katanin regulatory subunit B1)
- LIMA1 (LIM domain and actin binding 1)
- LMOD1 (leiomodin 1)
- LMOD2 (leiomodin 2)
- LMOD3 (leiomodin 3)
- MAP1B (microtubule associated protein 1B)
- MAP2 (microtubule associated protein 2)
- MAPRE1 (microtubule associated protein RP/EB family member 1)
- MID1IP1 (MID1 interacting protein 1)
- MIR138-1 (microRNA 138-1)
- MIR149 (microRNA 149)
- MIR20A (microRNA 20a)
- MIR21 (microRNA 21)
- MIR214 (microRNA 214)
- MTPN (myotrophin)
- MYADM (myeloid associated differentiation marker)
- MYOC (myocilin)
- NAV3 (neuron navigator 3)
- NPM1 (nucleophosmin 1)
- OAZ3 (ornithine decarboxylase antizyme 3)
- PAK2 (p21 (RAC1) activated kinase 2)
- PFN1 (profilin 1)
- PHLDB2 (pleckstrin homology like domain family B member 2)
- PICK1 (protein interacting with PRKCA 1)
- PIK3CA (phosphatidylinositol-4,5-bisphosphate 3-kinase catalytic subunit alpha)
- PIK3R1 (phosphoinositide-3-kinase regulatory subunit 1)
- PLEKHH2 (pleckstrin homology, MyTH4 and FERM domain containing H2)
- PPFIA1 (PPFI scaffold protein A1)
- PRKCD (protein kinase C delta)
- PRKN (parkin RBR E3 ubiquitin protein ligase)
- RAB40B (RAB40B, member RAS oncogene family)
- RBM14 (RNA binding motif protein 14)
- RDX (radixin)
- RHPN1 (rhophilin Rho GTPase binding protein 1)
- RHPN2 (rhophilin Rho GTPase binding protein 2)
- RHPN2P1 (rhophilin Rho GTPase binding protein 2 pseudogene 1)
- S1PR1 (sphingosine-1-phosphate receptor 1)
- SAXO6 (stabilizer of axonemal microtubules 6)
- SCIN (scinderin)
- SHANK1 (SH3 and multiple ankyrin repeat domains 1)
- SHANK3 (SH3 and multiple ankyrin repeat domains 3)
- SLIT2 (slit guidance ligand 2)
- SMAD4 (SMAD family member 4)
- SNCA (synuclein alpha)
- SPEF1 (sperm flagellar and cilia associated 1)
- SSH1 (slingshot protein phosphatase 1)
- SSH2 (slingshot protein phosphatase 2)
- SSH3 (slingshot protein phosphatase 3)
- STMN2 (stathmin 2)
- SVIL (supervillin)
- SWAP70 (switching B cell complex subunit SWAP70)
- TACSTD2 (tumor associated calcium signal transducer 2)
- TAOK1 (TAO kinase 1)
- TBCD (tubulin folding cofactor D)
- TJP1 (tight junction protein 1)
- TMEFF2 (transmembrane protein with EGF like and two follistatin like domains 2)
- TMEM67 (transmembrane protein 67)
- TMOD1 (tropomodulin 1)
- TMOD2 (tropomodulin 2)
- TMOD3 (tropomodulin 3)
- TMOD4 (tropomodulin 4)
- TMSB4X (thymosin beta 4 X-linked)
- TPX2 (TPX2 microtubule nucleation factor)
- TRIM37 (tripartite motif containing 37)
- TRIM54 (tripartite motif containing 54)
- TRIOBP (TRIO and F-actin binding protein)
- TTBK2 (tau tubulin kinase 2)
- TUBB4A (tubulin beta 4A class IVa)
- TWF1 (twinfilin actin binding protein 1)
- TWF2 (twinfilin actin binding protein 2)
- VIL1 (villin 1)
- VILL (villin like)
- WAS (WASP actin nucleation promoting factor)
- WASF2 (WASP family member 2)
- WASHC2C (WASH complex subunit 2C)

Gene set: GOBP_NEGATIVE_REGULATION_OF_CYTOSKELETON_ORGANIZATION
negative regulation of cytoskeleton organization
Exact source: GO:0051494
